Organism: Mus musculus
Source: miEAA, miRWalk GO mature

microRNAs (8):
- mmu-miR-340-5p
- mmu-miR-362-5p
- mmu-miR-124-3p
- mmu-miR-181a-5p
- mmu-miR-15a-5p
- mmu-miR-301b-3p
- mmu-miR-324-3p
- mmu-miR-17-5p

microRNA set: GO0072583 clathrin mediated endocytosis
